Set: absent fourth ventricle
Species: Mus musculus (genes given as human orthologs)
Database: Harmonizome dataset MPO Gene-Phenotype Associations
Description: absence of the irregularly shaped cavity in the rhombencephalon, normally located between the medulla oblongata, the pons, and the isthmus in front, and the cerebellum behind; the fourth ventricle is continuous with the central canal of the cord below and with the cerebral aqueduct above, and through its lateral and median apertures it communicates with the subarachnoid space (Mammalian Phenotype Ontology, MP_0012678)
Link: http://www.informatics.jax.org/searches/Phat.cgi?id=MP:0012678
Set type: phenotype
Association: gene-phenotype associations from phenotyping studies of knockout mice
Measurement: association by various assays depending on phenotype

Genes (1):
KDM2B
